Organism: Xenopus tropicalis
Source: Gene Ontology annotations
Aspect: biological process
Evidence codes: IBA biological aspect of ancestor

Genes annotated directly (2):
- LOC100491693 (uncharacterized LOC100491693): involved in, IBA
- tirap (toll-interleukin 1 receptor (TIR) domain containing adaptor protein): involved in, IBA

GO term: positive regulation of chemokine (C-X-C motif) ligand 2 production
Any process that activates or increases the frequency, rate or extent of chemokine (C-X-C motif) ligand 2 production.
Identifier: GO:2000343
Synonyms: positive regulation of CCL2 secretion; positive regulation of CXCL2 production; positive regulation of MIP-2 production; positive regulation of MIP2 production; positive regulation of SCYB2 production
Parent terms: is a positive regulation of chemokine production; is a regulation of chemokine (C-X-C motif) ligand 2 production
Regulates: positively regulates chemokine (C-X-C motif) ligand 2 production
